Gene list: hsa-miR-4647
Species: Homo sapiens
Database: Harmonizome dataset TargetScan Predicted Nonconserved microRNA Targets
Link: http://www.targetscan.org/cgi-bin/targetscan/vert_70/targetscan.cgi?mirg=hsa-miR-4647
Set type: microRNA
Association: target gene-microRNA associations predicted using nonconserved miRNA seed sequences
Measurement: association by computational motif search

Genes (502):
C9orf72, LYSMD2, CSN1S1, ZNF582, DHFR, DEFB132, TSPAN32, SCAPER, PABIR3, USP47, UTS2, MMP8, SH3BP2, SPAM1, COL1A2, GFOD1, WDR83, BTBD18, CETN3, PCDHB2, PTPRQ, COPG1, NOXRED1, OSBPL11, FCAR,
SNTN, CASR, EIF4E, FBXW8, PIGW, SH3BGR, KIF18A, SELENOV, FBXO27, KLK15, CDC23, PTPRD, ZFP64, CNTF, NR2C1, WSCD2, MUC15, BBS7, APOO, FNDC7, LRFN5, CDH10, BTN3A1, TMEM65, TOMM22,
CNOT1, RHOBTB1, DYDC2, CENPK, GYS2, MAOA, REV1, CTSC, EMB, IL2RA, ZNF347, RNF170, NFKBIB, MINPP1, PLCL1, EFHC2, SLC9B2, MTHFS, TRPC5, HSPA1A, PCNX4, GBP3, FFAR4, RTN3, DCBLD2,
TMEM69, MSRB1, TFG, ISX, FN3KRP, LRIG1, ZNF134, UBR2, SLC7A14, RUFY1, ATOSB, TCFL5, UNC93A, SLC16A1, ZC3H4, UBXN8, L3MBTL4, ST20-MTHFS, FNBP1L, CA3, SPAG8, PPEF1, ZDHHC15, ANKRD50, ARID3B,
FAM180A, CENPN, DNAH5, RIC8A, CENPO, SLC20A1, TRUB1, GLT6D1, RELL1, USH2A, VSIG10L, TMEM80, RIPOR2, ZNF200, LAMP5, RNF5, VEZT, WEE1, ANGEL2, RBFA, MFAP5, ATF7, ANO6, CAPN6, XYLB,
PTPRN2, KCNMB2, RBM3, EIF1AX, ARHGEF12, MYC, GLRB, LZTFL1, CYFIP2, MLEC, OPRM1, NFIB, SP110, PRPH2, ZNF696, HPS5, LPCAT2, CCNH, ZNF202, HIBADH, PELO, GATAD1, HSPA5, GOLGA6L6, ZNF587B,
TRIM2, NT5E, CDK2AP1, ERC1, QSER1, FTMT, ZNF705A, MTPAP, ERCC1, RIMOC1, KDM3A, UBE2V2, GOLGA6L1, HS3ST3A1, NEMP1, PTGIS, ABCC5, ZNF24, MAN2A1, CDC50B, DISC1, FBXL13, VPS33B, CYCS, DLD,
ABCA3, WDR72, PTH2, XKR9, TPH2, FLT1, HEPHL1, PRSS23, KRTAP9-3, ANXA8, SENP1, NME9, MED14, PTPN12, MUC17, TRIP11, RBM47, RPS23, RASAL3, TLR8, LAPTM4A, HSD17B11, EDN3, POU2F1, TRAPPC8,
SFTA3, GABBR1, INMT, TRIM5, TFF2, ACTL6A, CDH17, TRPA1, ANAPC16, RAB4A, TXNL4B, CELF1, ANXA8L1, FBLN1, CCSER2, CD8B, ATP6V0A2, TAFA4, CTXN2, TANGO6, MOXD1, KBTBD8, NUF2, UBE2A, RAPH1,
SUPT5H, TRIM32, CD24, YPEL5, SLC22A2, FAM149A, INIP, KIR2DL4, CYP2C9, TMX4, TBC1D5, GUCY2C, F9, ZNF547, KLHL7, VPS29, CLDN6, STAR, GAREM1, YTHDC2, EPB41L4A, MAN1A1, NRG1, CISD1, SRSF7,
MLLT3, NEDD9, DNAJC5B, RABL3, CZIB, ZWILCH, GPX8, ZNF662, PER2, FPGT, LTV1, TBX18, TIMM21, VCPIP1, TOP1, AZI2, MTMR4, BORCS7, SYT13, SMIM8, THEM4, RNF38, GARNL3, DRD1, POLI,
TMEM50B, ZNF480, ITGAD, RHOH, DCAF12L1, ALG9, PRNP, ZNF398, JPH1, TPK1, NRP2, KRTAP17-1, IFT70A, ZFP42, SUGCT, DIO1, RASA1, TSPAN14, MON2, NMNAT2, APOBR, ATP6V1B2, H3-5, NFE2L3, SPRYD4,
SLC24A1, SPDYA, LNPEP, SLC8A3, EHBP1, AFF2, APLNR, TRIM38, YWHAG, ATP6V1G1, FBXO22, ZMYM3, ASB4, SCGB1D1, CDY1, SMU1, SLC25A32, CCDC25, DIAPH3, RB1CC1, ZNF781, RNLS, PSMD5, SIK3, LEPR,
MOAP1, TTPAL, DUSP11, RECQL, CDY1B, AMPD2, AIPL1, HERPUD2, MYORG, KRTAP9-9, PHF3, MYL6, BMERB1, HRH1, FOXD4L1, B3GNT3, KRTAP7-1, OLR1, CLEC17A, GSTCD, NAAA, MAGEE1, SLAMF1, STRN, PCBP2,
AARS2, TPR, PPM1K, IBA57, FOXD4, PLAC8, LIFR, HOXA2, HPGD, REV3L, HSPA4L, GDPD1, LAMP3, RNF169, PBX2, IL2RB, TIMM44, DYNC2H1, TMEM263, ACTR8, NAT1, ITPKC, RIOK2, MAK16, OAS2,
IKBKG, SSH1, HOMEZ, C1orf174, C1QTNF7, SEL1L, SLC34A2, ARMC10, OR9Q2, HLA-DQA1, PPP2R2C, PSG7, RUFY2, ZC3H15, CYBB, NTRK2, GPRASP3, MKX, TRPV6, CD96, TBX4, TRERF1, FAXDC2, SLC6A16, ELP5,
PTHLH, MAPK9, ZNF142, CLDND1, LINC03042, SAMD8, EZR, ATP5PB, NPY1R, PPM1A, OPA3, PEX5, AIF1L, XPC, ATP6V0E1, PRR20C, PRR20D, PRR20A, AKR1C2, VPS4A, MATN1, PRR20E, ADGRF5, KRT20, FARP1,
IHH, SPIN3, MRPL9, SLC26A7, TRPS1, PRR20B, CYSLTR2, TTF2, ZBTB35, RALYL, DDX47, ZNF488, PRSS45P, RAD18, FGFR2, TBC1D9, SLC25A21, ZNF805, SLC6A6, CHRNA2, PKP4, TATDN2, NEU1, MTFR1L, MBD1,
ZBTB14, ASTN1, IER3IP1, FSCB, RNF40, TFEC, EPM2AIP1, APH1B, ABCA5, TOMM20, DENND2C, GCFC2, NAPG, VPS13A, G3BP2, SH3GL2, PPCS, RBMS3, CLDN16, MRPL57, CACNB1, KATNAL1, STS, DUSP19, STARD13,
ARK2N, FOXD4L3, DPY19L3, MCMDC2, ACP7, SOCS5, ZNF562, SECISBP2L, TXNIP, TACR1, DDX19A, LIX1, ALKBH1, CDKL4, TIGIT, PRELID3A, DNAJC5G, ARL4C, NFKBIE, MAGEA11, EDA, RAD54B, TRMT1L, MRPS27, FOXD4L6,
LINC01205, TAC3
